prostaglandin J2
Homo sapiens, DSigDB

Evidence: PubChem bioassay activity

Targets (2):
- VDR (vitamin D receptor): Potency 31.6228 uM; Potency 35.4813 uM
- HTT (huntingtin)
